Gene set: STX3
Species: Homo sapiens
Database: Harmonizome dataset Pathway Commons Protein-Protein Interactions
Description: syntaxin 3. The gene is a member of the syntaxin family. The encoded protein is targeted to the apical membrane of epithelial cells where it forms clusters and is important in establishing and maintaining polarity necessary for protein trafficking involving vesicle fusion and exocytosis. Alternative splicing results in multiple transcript variants. [provided by RefSeq, May 2010] (NCBI Entrez Gene Database, 6809)
Link: http://www.ncbi.nlm.nih.gov/gene/6809
Set type: interacting protein
Association: protein-protein associations from low-throughput or high-throughput protein-protein interaction data
Measurement: association by data aggregation

Genes (840):
COPB2, PRKAR2A, WASHC5, KIF5B, FERMT1, BAZ1B, SH3GLB1, PDCD4, SAMHD1, VAMP8, SFT2D3, GRB2, RCC2, GNAQ, VAMP2, STAT1, RAB1B, WDFY1, DIDO1, SEPTIN8, WASHC2A, STXBP1, ELMO3, MAPK7, EXOC8,
PPP2R1B, GAPDH, NEK9, SNPH, UBXN1, BET1, MVP, AVP, AGK, ATP6V1H, ABI1, SNX14, FRMPD3, TTC19, ARHGAP1, TBC1D9B, OSBPL10, AP3S1, TMED10, RAB1A, XPO4, PLA2G4B, TUBGCP2, PHB1, SMC4,
PLEK2, DYNLL1, EPHA2, CADPS2, SNTB2, NACA, RAP1GDS1, AP2A1, ATP6V1C1, LMO7, EIF2B5, ATP6V0D1, TPM3, STARD7, USH1C, ITGB4, TNPO1, ACTG1, VAV2, HIP1R, GOLPH3L, DRD1, SEPTIN11, TGFBRAP1, EXOC2,
PLCB3, USE1, RABEP1, ANXA2, SCAMP1, SET, EPB41L5, ZWILCH, ITGB1, MYOF, SART3, EIF2B3, ABO, ZFYVE9, TNK1, CALM1, SYNE2, MYO6, STX18, PDCD10, GOSR2, PDS5A, LDHB, SNX15, GNB4,
ANAPC7, PDCD6IP, TPX2, CTSA, AP2A2, ILKAP, SNX17, TRPC3, FCSK, SNX9, VPS35, FLNC, ANP32B, GAA, EHD1, NCSTN, SPC25, SCARB2, PITPNA, TBC1D4, EGFR, KLC4, NRAS, ARL15, TELO2,
ATR, RAC1, SNX7, CDK4, HCFC1, KLC2, STK38, NCAPG, MAPKAPK3, PRKCD, SH3GLB2, ADRB1, EXOC6, MYH9, AP1G1, CSNK2A2, GBF1, TAGLN2, ARHGAP18, RAB10, RTN3, RAB5A, VPS45, NF2, MAPK8IP3,
TBC1D17, CLN5, GOSR1, SELENBP1, YKT6, PKM, TLN1, RAB33B, CACYBP, ACTN1, AP2M1, PSEN1, VPS4B, GNAS, SCAMP4, ERBB3, ANXA4, DOP1B, ARAP3, RANBP1, CPLX2, STX4, AHNAK, RPS6KA1, PPM1A,
RAB3GAP1, STEAP3, SH2D3A, SEPTIN7, TPD52, PPP1CA, LRRC57, USP9X, KLC1, UBQLN2, UNC93B1, CDC42SE2, VAPA, MYH14, CKAP5, GNAI3, EXOC1, CD44, PRKACG, RAB5B, PTPN9, ANXA3, GNAI1, PIN1, MAPRE1,
ARL1, RIN1, ZFYVE1, CHP1, EPS8L2, GNAO1, FLNB, DOCK6, COPB1, RAC2, NRF1, CFL1, SNX2, SNAPIN, COPG1, HTR1D, COPZ1, UHRF1, VPS18, RAN, PRRC1, VPS29, ITGA2, SEC31A, DYNLRB1,
ROCK1, MAP4, ARHGEF26, APEX1, LEMD3, PDCD6, TBC1D10B, CD46, AP3B1, RHOT2, ABR, CSNK1D, TLN2, CLDN3, PITPNB, VPS28, CHMP4B, SWAP70, CTNND1, EPS8, RAB23, PMF1, PTK2, CASP10, IFIT5,
EPS8L3, HIP1, DRD5, ASAH1, BAIAP2, SPTAN1, SSRP1, CDIPT, PTGFRN, TRAPPC3, ARF1, STAT3, AP3D1, EIF2B1, PTPN6, HTR1B, STX17, SMC3, RACK1, NIBAN2, RAB15, GIGYF2, SEPTIN9, CCND1, TTI1,
STAG1, VPS26A, STX7, ARHGEF1, PLEKHA5, DYNC1LI1, PITPNM1, SCFD2, TRH, RPS6KA5, MAPKAPK2, GSK3B, CLASP2, SYNJ2BP, ANXA9, STARD10, CPNE1, MAP2K2, CAPZA1, SEC61B, SNX3, RRAS, VPS51, ATP6V1C2, BLOC1S2,
ARL8A, ACTB, CSK, DNM1L, POMC, MSN, SEC22B, RHOT1, PPT1, RABL6, ARL5A, PACSIN2, USP8, CDC23, CLTA, COPE, NSF, ATG7, HTR1E, CDC42BPB, RMND1, VTA1, BNIP1, EPB41L2, RHOC,
RIMS1, PRAF2, C11ORF48, NRBP1, G3BP1, ERBIN, ACAP2, AP2B1, RAB6A, SHB, ANXA1, KIF20B, RAB11A, HTR1A, IPCEF1, LRBA, GALC, PDS5B, VPS25, RHEB, ATP6V1A, ACSF2, RAB14, NUP50, CHD3,
CDC42BPG, MYO7B, SPECC1L, GET4, SIGMAR1, RAB7A, ARL2, ITPK1, MVB12A, ANXA11, ADAM10, ASPSCR1, NKIRAS2, EXOC4, SMAD2, GNG8, PLAA, ARAF, PCYOX1, TSC1, PKN2, RAB3GAP2, PTP4A1, HLA-C, ERLIN1,
MYO1D, DCTN3, CTNNB1, CNN2, ITGA3, BCAP31, UBQLN1, LRP10, LANCL1, PRKAR2B, HAX1, STARD5, RIGI, GBA1, SH3BP1, PTK2B, UCHL3, SACM1L, HTT, SCP2, TBC1D1, ARF4, COG3, TRRAP, PIK3C2B,
MARK2, PLA2G4A, CHEK1, PICK1, EXOC7, USO1, DTNBP1, RAB25, XPO1, PLXNB2, ERGIC1, HAUS3, PPP1R7, SAR1A, VPS39, NUDC, SHD, ANKFY1, GNB2, CUX1, WASHC2C, VPS52, ZFPL1, ARL8B, IPO7,
PLEKHF2, LASP1, CD81, COMMD3, MAD2L1, OSBPL3, PHLDA2, ERLIN2, NF1, SPTBN1, SRP54, TMED1, ARHGEF10L, PHLDA3, XPO5, CHMP1B, ENO1, SYT7, RHOA, ATP6V0C, CDK1, DGKK, PPP4R3A, ZW10, SGK3,
PHGDH, PCTP, RAB18, FLNA, GLYR1, ANXA5, RAPGEF4, DOCK5, MOSPD2, GRIPAP1, EIF2B2, SNX5, WASH2P, CDK5, RSF1, PSAP, TAOK1, SCAMP3, ARL6IP1, SNX4, FGD4, ATM, IQGAP3, ARCN1, RAB20,
TFRC, PRKDC, ARHGAP8, RBX1, AP1M2, RB1, FEN1, VPS4A, IRF9, SNAP25, FGD3, FIG4, CPNE3, PLEKHH1, KIF1A, MYL6, KIF2A, CALR, BAZ1A, LYN, SEPTIN10, LAMP1, MAGED2, VPS36, CDC42,
GNG11, WASF2, VPS33B, ARF5, DNMBP, RAB13, PPP1R9B, ADRM1, HAUS1, SYT1, RABAC1, RHOG, RAB19, PRKACA, VAC14, BCAP29, TAP1, RALA, VTI1A, HOOK2, APPL2, ARFRP1, PENK, GNAI2, WDFY3,
CLPB, ILK, RAP1A, PLIN3, LAMP2, TP53BP2, KIF4A, MTOR, GM2A, MCM2, SMC2, BLOC1S4, PLEKHA2, CAND1, EXPH5, ANXA7, GOLT1B, LGALS4, STIP1, STX16, ARFGEF1, RALB, LSG1, NAPA, STX12,
SNAP29, AXIN1, GDI2, BIN1, YIF1A, SLC6A3, NAGLU, NEK6, ATG5, GPA33, SKP1, CHMP6, MAP1S, RAB43, IPO5, ATP6V1B2, NEU1, GOPC, VPS33A, CDK11A, VPS16, OSBPL11, SLC25A33, TBC1D15, MAPK14,
RASL11A, PLEKHA7, PRKX, EML4, CHD4, ANXA6, RAB5C, SEC23A, WASL, ATG3, CLTC, DCTN2, STAT6, PLEKHA1, PRKAG1, CANX, KPNB1, ARAP1, STAT5A, EHD4, JAK1, ACTN4, SNX27, STXBP3, XPOT,
VAMP7, SNX13, STAMBPL1, PLEKHG3, MYL12A, PLEC, DYNC1I2, NAAA, TM9SF1, SETD3, NAA15, COG4, LDHA, TJP1, CHMP2A, NEDD1, SCAMP2, CIB1, RAB2A, IFRD1, GNG3, GTPBP1, SARNP, COMMD5, PRKACB,
COG5, BLOC1S1, WLS, ATP4A, VAMP3, ARFGEF2, SCYL1, TNFAIP8, RPS6KA4, MON2, LRRFIP1, PPP5C, CENPV, SNF8, RDX, MAPK3, SEPTIN2, PRKAA1, HTR1F, STX5, ANKRD11, SMAD4, RPS6KA3, LGR5, CCDC50,
SEL1L, EIF2D, CHMP1A, RSU1, PPM1B, HLA-B, PCNA, URGCP, ZWINT, GNB1, TXLNG, SNX8, LGMN, PGAM5, RACGAP1, EXOC3, SNX1, MAP2K3, DYNC1LI2, EXOC5, TKFC, AP3M1, CNPY3, CD9, CSE1L,
PIK3R1, VAPB, OSBP, TEC, STAT5B, UBE2O, LIN7C, ERGIC3, GADD45GIP1, RINT1, DUSP3, RANBP17, CLCN7, DOCK1, CAPZA2, SNAP23, SEPTIN14, BLOC1S6, LRCH4, CPLX1, CHMP5, DIAPH1, ARHGEF7, RPRD1B, KNTC1,
EZR, CISD2, MARCKSL1, RAB21, IQGAP2, KHDRBS1, ARHGDIB, SFT2D2, SEC61G, GNG4, PDYN, HOOK1, PIK3R4, TRIM24, PPP2R1A, VRK1, ATP6V1E1, RANGAP1, GNA11, RIC8A, SCFD1, STK39, UBC, ACOT11, PLS1,
MAPK1, LAMTOR3, OSBPL8, FNTA, GNA14, NSMCE3, VIPAS39, MYL6B, PPP1CC, CDC5L, SDF4, RABL2A, RAB35, XPO7, STXBP2, TXLNA, TRIM28, VSNL1, FNBP1L, CSNK1A1, DNM2, SNX6, CAB39, REPS1, WASHC3,
ATP6V1D, RHOF, VPS11, EIF2B4, SEC61A1, HSPA1B, SH3GL2, STAM, PTPN1, CASK, DYNC1H1, WASHC4, DGKQ, PPP2R2A, TRAPPC4, FLOT1, ATP6V1G1, SRP14, RAB9A, VASP, RAB11B, ARHGEF2, KIF11, ARF6, GPRC5A,
GAPVD1, ERGIC2, OXSR1, OXTR, MAPK13, TAP2, TJP2, SRP72, VPS37B, ARHGAP17, GNB3, ARHGAP35, BLOC1S5, ULK3, SNX12, SMC1A, DST, BCCIP, GRTP1, PRKAB1, PPL, RRAS2, AIDA, HLA-A, SYT4,
VCL, MX1, MAPK8, SYK, SLC30A9, RABL3, IST1, NAPG, TAOK3, GOLIM4, ITGA6, AP1S1, STOML2, RAB8A, TOM1, WNK1, RIF1, EPHB2, MAP2K4, RUFY1, GOLPH3, PPP2CA, ECSIT, AKT1S1, PDZD8,
SRP68, HGS, RAB17, PHB2, MOB1B, FLII, KIFC1, TSG101, PPP1CB, TRAPPC5, GOLGA7, CYFIP1, SLK, IQGAP1, RAP2B
